microRNA set: Apoptosis
Species: Homo sapiens
Database: miEAA, KEGG mature

microRNAs (1759):
hsa-miR-181a-2-3p hsa-miR-5591-5p hsa-miR-676-3p hsa-miR-6792-3p hsa-miR-5581-3p hsa-miR-526b-3p hsa-miR-3936 hsa-miR-144-3p hsa-miR-330-5p hsa-miR-2392 hsa-miR-542-3p hsa-miR-3688-5p hsa-miR-766-5p hsa-miR-545-5p hsa-miR-889-3p hsa-miR-4639-5p hsa-miR-6733-5p hsa-miR-654-3p hsa-miR-3184-5p hsa-miR-588 hsa-miR-342-3p hsa-miR-8485 hsa-miR-6799-5p hsa-miR-145-3p hsa-miR-3692-5p
hsa-miR-1183 hsa-miR-6877-3p hsa-miR-4688 hsa-miR-3650 hsa-miR-660-5p hsa-miR-374b-3p hsa-miR-6813-5p hsa-miR-330-3p hsa-miR-335-5p hsa-miR-6739-5p hsa-miR-6759-3p hsa-miR-212-5p hsa-miR-376c-3p hsa-miR-1268b hsa-miR-4731-5p hsa-miR-29b-1-5p hsa-miR-302a-5p hsa-miR-99a-5p hsa-miR-1913 hsa-miR-4441 hsa-miR-658 hsa-miR-6894-3p hsa-miR-384 hsa-miR-411-5p hsa-miR-3156-3p
hsa-miR-580-5p hsa-miR-429 hsa-miR-7157-3p hsa-miR-4524a-5p hsa-miR-5008-5p hsa-miR-8068 hsa-miR-513b-5p hsa-miR-1910-3p hsa-miR-142-5p hsa-miR-8084 hsa-miR-3162-3p hsa-miR-625-5p hsa-miR-4762-3p hsa-miR-4778-5p hsa-let-7c-3p hsa-miR-302a-3p hsa-miR-3187-3p hsa-miR-3620-3p hsa-miR-486-3p hsa-miR-518a-5p hsa-miR-4697-3p hsa-miR-3943 hsa-miR-483-3p hsa-miR-6728-3p hsa-miR-451b
hsa-miR-3940-3p hsa-miR-519b-5p hsa-miR-4433a-3p hsa-miR-223-5p hsa-miR-6855-5p hsa-miR-6858-5p hsa-miR-4722-3p hsa-miR-100-5p hsa-miR-323a-3p hsa-miR-135b-3p hsa-miR-564 hsa-miR-106b-5p hsa-miR-7110-5p hsa-miR-20a-3p hsa-miR-548ak hsa-miR-98-3p hsa-miR-6811-5p hsa-miR-6741-5p hsa-miR-4763-3p hsa-miR-4679 hsa-miR-6886-5p hsa-miR-3606-5p hsa-miR-4738-5p hsa-miR-876-3p hsa-miR-6791-5p
hsa-miR-296-5p hsa-miR-18b-5p hsa-miR-4683 hsa-miR-302d-3p hsa-miR-519b-3p hsa-miR-379-3p hsa-miR-4710 hsa-miR-555 hsa-miR-4804-5p hsa-miR-3152-3p hsa-miR-649 hsa-miR-196a-5p hsa-miR-7107-5p hsa-miR-6885-3p hsa-miR-3169 hsa-miR-20b-3p hsa-miR-5589-5p hsa-miR-4537 hsa-miR-196b-3p hsa-miR-2355-3p hsa-miR-9500 hsa-miR-548au-5p hsa-miR-496 hsa-miR-4529-5p hsa-miR-20a-5p
hsa-miR-3127-5p hsa-miR-504-3p hsa-miR-6765-3p hsa-miR-608 hsa-miR-548g-5p hsa-miR-2276-5p hsa-miR-4761-3p hsa-miR-4696 hsa-miR-642b-3p hsa-miR-6872-3p hsa-miR-6766-5p hsa-miR-374a-3p hsa-miR-361-3p hsa-miR-4320 hsa-miR-3666 hsa-miR-3622b-5p hsa-miR-7153-3p hsa-miR-3116 hsa-miR-106a-5p hsa-miR-6789-3p hsa-miR-490-5p hsa-miR-582-5p hsa-miR-891b hsa-miR-320b hsa-miR-4671-5p
hsa-miR-378j hsa-miR-6780b-5p hsa-miR-500b-5p hsa-miR-6730-3p hsa-miR-125b-5p hsa-miR-492 hsa-miR-6772-5p hsa-miR-5194 hsa-miR-5192 hsa-miR-1285-3p hsa-miR-6880-5p hsa-miR-184 hsa-miR-4673 hsa-miR-6842-5p hsa-miR-4723-5p hsa-miR-6130 hsa-miR-544a hsa-miR-376b-5p hsa-miR-548d-5p hsa-miR-30b-3p hsa-miR-18a-3p hsa-miR-4328 hsa-miR-218-5p hsa-miR-140-3p hsa-miR-6504-3p
hsa-miR-616-3p hsa-miR-218-1-3p hsa-miR-382-3p hsa-miR-4505 hsa-miR-1244 hsa-miR-7112-3p hsa-miR-4475 hsa-miR-5693 hsa-miR-4480 hsa-miR-1304-3p hsa-miR-204-5p hsa-miR-548s hsa-miR-130a-5p hsa-miR-3674 hsa-miR-6825-5p hsa-miR-4469 hsa-miR-4507 hsa-miR-7155-5p hsa-miR-4666b hsa-miR-31-5p hsa-miR-4731-3p hsa-miR-526b-5p hsa-miR-587 hsa-miR-7152-3p hsa-miR-939-3p
hsa-miR-5702 hsa-miR-4701-3p hsa-miR-216b-5p hsa-miR-3188 hsa-miR-519c-3p hsa-miR-6844 hsa-miR-4289 hsa-miR-188-5p hsa-miR-877-3p hsa-miR-5047 hsa-miR-4777-5p hsa-miR-1469 hsa-miR-4763-5p hsa-miR-5688 hsa-miR-6871-3p hsa-miR-1260b hsa-miR-920 hsa-miR-26a-2-3p hsa-miR-320d hsa-miR-1303 hsa-miR-4689 hsa-miR-126-3p hsa-miR-650 hsa-miR-4522 hsa-miR-6873-5p
hsa-miR-570-3p hsa-let-7g-5p hsa-miR-1343-5p hsa-miR-374c-5p hsa-miR-4724-5p hsa-miR-4284 hsa-miR-576-3p hsa-miR-1284 hsa-miR-548k hsa-miR-1295b-5p hsa-miR-6797-3p hsa-miR-548x-3p hsa-miR-4261 hsa-miR-4695-5p hsa-miR-3180-5p hsa-miR-488-3p hsa-let-7a-2-3p hsa-miR-4783-5p hsa-miR-4272 hsa-miR-138-5p hsa-miR-143-5p hsa-miR-4292 hsa-miR-4450 hsa-miR-6747-3p hsa-miR-1295b-3p
hsa-let-7g-3p hsa-miR-4451 hsa-miR-5089-3p hsa-miR-4781-5p hsa-miR-3668 hsa-miR-744-5p hsa-miR-5681a hsa-miR-7114-5p hsa-miR-6124 hsa-miR-5186 hsa-miR-3916 hsa-miR-499a-5p hsa-miR-6768-5p hsa-miR-18a-5p hsa-miR-1233-3p hsa-miR-708-3p hsa-miR-185-5p hsa-miR-638 hsa-miR-32-5p hsa-miR-4645-5p hsa-miR-3198 hsa-miR-4264 hsa-miR-934 hsa-miR-3202 hsa-miR-3609
hsa-miR-6079 hsa-miR-27b-3p hsa-miR-486-5p hsa-miR-4319 hsa-miR-589-5p hsa-miR-137-3p hsa-miR-5011-5p hsa-miR-8080 hsa-miR-1277-5p hsa-miR-2355-5p hsa-miR-4293 hsa-miR-4483 hsa-miR-5581-5p hsa-miR-4306 hsa-miR-3684 hsa-miR-3143 hsa-miR-548av-5p hsa-miR-4677-5p hsa-miR-4645-3p hsa-miR-6788-5p hsa-miR-4774-3p hsa-miR-4291 hsa-miR-1343-3p hsa-miR-122b-3p hsa-miR-610
hsa-miR-4472 hsa-miR-6827-5p hsa-miR-208a-5p hsa-miR-520h hsa-miR-4677-3p hsa-miR-3176 hsa-miR-4803 hsa-miR-4524b-5p hsa-miR-502-5p hsa-miR-4775 hsa-miR-5706 hsa-miR-6742-3p hsa-miR-4519 hsa-miR-620 hsa-miR-1255a hsa-miR-548ar-5p hsa-miR-1912-3p hsa-miR-485-5p hsa-miR-193b-3p hsa-miR-7155-3p hsa-miR-4709-3p hsa-miR-4789-3p hsa-miR-10b-5p hsa-miR-4650-5p hsa-miR-7848-3p
hsa-miR-4266 hsa-miR-513b-3p hsa-miR-4747-5p hsa-miR-6758-5p hsa-miR-3157-5p hsa-miR-575 hsa-miR-619-3p hsa-miR-6512-3p hsa-miR-4678 hsa-miR-604 hsa-miR-4700-5p hsa-miR-203b-5p hsa-miR-3913-3p hsa-miR-31-3p hsa-miR-1229-3p hsa-miR-6788-3p hsa-miR-4691-5p hsa-miR-4481 hsa-miR-6893-3p hsa-miR-2053 hsa-miR-4735-3p hsa-miR-6511b-5p hsa-miR-3129-3p hsa-miR-4646-3p hsa-miR-4294
hsa-miR-3128 hsa-miR-208b-5p hsa-miR-4262 hsa-miR-3912-3p hsa-miR-376a-3p hsa-miR-93-3p hsa-miR-371a-5p hsa-miR-432-5p hsa-miR-329-3p hsa-miR-6132 hsa-miR-4756-5p hsa-miR-1291 hsa-miR-6832-3p hsa-miR-3194-5p hsa-miR-1275 hsa-miR-6856-5p hsa-miR-4701-5p hsa-miR-6127 hsa-miR-500a-3p hsa-miR-4271 hsa-miR-507 hsa-miR-1279 hsa-miR-6771-3p hsa-miR-5189-5p hsa-miR-6134
hsa-miR-1184 hsa-miR-1293 hsa-miR-539-5p hsa-miR-6875-3p hsa-miR-6716-5p hsa-miR-3133 hsa-miR-5583-5p hsa-miR-4527 hsa-miR-621 hsa-miR-4727-3p hsa-miR-8057 hsa-miR-6720-5p hsa-miR-548bb-5p hsa-miR-4425 hsa-miR-129-2-3p hsa-miR-660-3p hsa-miR-4632-3p hsa-miR-765 hsa-miR-8076 hsa-miR-3651 hsa-miR-4424 hsa-miR-539-3p hsa-miR-4755-5p hsa-miR-6741-3p hsa-miR-1294
hsa-miR-3973 hsa-miR-5685 hsa-miR-2467-3p hsa-let-7i-3p hsa-miR-380-3p hsa-miR-4711-3p hsa-miR-26a-1-3p hsa-miR-4506 hsa-miR-5190 hsa-miR-5004-5p hsa-miR-7-5p hsa-miR-1179 hsa-miR-378a-5p hsa-miR-148b-5p hsa-miR-7156-3p hsa-miR-541-3p hsa-miR-5196-3p hsa-miR-548o-5p hsa-miR-423-3p hsa-miR-377-3p hsa-miR-6814-5p hsa-miR-3679-3p hsa-miR-6866-5p hsa-miR-302c-3p hsa-miR-671-5p
hsa-miR-7-1-3p hsa-miR-6745 hsa-miR-3065-5p hsa-miR-6785-5p hsa-miR-3671 hsa-miR-6770-5p hsa-miR-671-3p hsa-miR-1295a hsa-miR-548x-5p hsa-miR-4638-5p hsa-miR-4708-3p hsa-miR-367-3p hsa-miR-548ac hsa-miR-603 hsa-miR-205-5p hsa-miR-6783-3p hsa-miR-769-3p hsa-miR-548w hsa-miR-449a hsa-miR-326 hsa-miR-3922-3p hsa-miR-518f-5p hsa-miR-378d hsa-miR-4757-3p hsa-miR-4692
hsa-miR-4313 hsa-miR-4777-3p hsa-miR-3617-5p hsa-miR-6847-5p hsa-miR-24-3p hsa-miR-490-3p hsa-miR-646 hsa-let-7b-3p hsa-miR-3189-3p hsa-miR-637 hsa-miR-548ap-5p hsa-miR-6820-5p hsa-miR-6752-3p hsa-miR-4490 hsa-miR-8060 hsa-miR-3192-5p hsa-miR-6775-5p hsa-miR-6732-5p hsa-miR-5003-5p hsa-miR-6757-5p hsa-miR-548ah-3p hsa-miR-630 hsa-miR-8086 hsa-miR-548b-5p hsa-miR-519d-3p
hsa-miR-4282 hsa-miR-4768-3p hsa-miR-873-5p hsa-miR-4495 hsa-miR-512-5p hsa-miR-204-3p hsa-miR-6757-3p hsa-miR-518d-5p hsa-miR-4286 hsa-miR-1288-3p hsa-miR-877-5p hsa-miR-323a-5p hsa-miR-4509 hsa-miR-3925-5p hsa-miR-4690-3p hsa-miR-4676-5p hsa-miR-142-3p hsa-miR-133b hsa-miR-6832-5p hsa-miR-5681b hsa-miR-8065 hsa-miR-4423-5p hsa-miR-3064-3p hsa-miR-4713-5p hsa-miR-4644
hsa-miR-1910-5p hsa-miR-4430 hsa-miR-519c-5p hsa-miR-3665 hsa-miR-4302 hsa-miR-623 hsa-miR-3691-3p hsa-miR-544b hsa-miR-8059 hsa-miR-6738-3p hsa-miR-3928-3p hsa-miR-3192-3p hsa-miR-655-5p hsa-miR-3125 hsa-miR-4436a hsa-miR-519a-5p hsa-miR-3183 hsa-miR-4703-3p hsa-miR-4524b-3p hsa-miR-6862-5p hsa-miR-30d-3p hsa-miR-374a-5p hsa-miR-4423-3p hsa-miR-6502-3p hsa-miR-4310
hsa-miR-4295 hsa-miR-378h hsa-miR-8083 hsa-miR-3664-5p hsa-miR-199a-5p hsa-miR-548e-5p hsa-miR-6812-5p hsa-miR-590-3p hsa-miR-6779-3p hsa-miR-4444 hsa-miR-6809-3p hsa-miR-624-3p hsa-miR-5699-3p hsa-miR-26a-5p hsa-miR-5011-3p hsa-miR-6874-3p hsa-miR-1271-5p hsa-miR-7162-3p hsa-miR-4801 hsa-miR-1224-5p hsa-miR-640 hsa-miR-6878-5p hsa-miR-642b-5p hsa-miR-7854-3p hsa-miR-6509-3p
hsa-miR-624-5p hsa-miR-3122 hsa-miR-4263 hsa-miR-373-5p hsa-miR-4654 hsa-miR-5579-5p hsa-miR-221-3p hsa-miR-199a-3p hsa-miR-181d-5p hsa-miR-6088 hsa-miR-922 hsa-miR-5703 hsa-miR-4252 hsa-miR-6817-3p hsa-miR-1292-3p hsa-miR-6895-3p hsa-miR-1322 hsa-miR-1261 hsa-miR-3619-5p hsa-miR-323b-3p hsa-miR-2054 hsa-miR-548bb-3p hsa-miR-8081 hsa-miR-4680-3p hsa-miR-6879-5p
hsa-miR-30a-3p hsa-miR-508-3p hsa-miR-3190-5p hsa-miR-4782-3p hsa-miR-4478 hsa-miR-940 hsa-miR-5008-3p hsa-miR-548d-3p hsa-miR-7157-5p hsa-miR-4749-3p hsa-miR-5580-3p hsa-miR-143-3p hsa-miR-6847-3p hsa-miR-6722-3p hsa-miR-3074-5p hsa-miR-5089-5p hsa-miR-4515 hsa-miR-1323 hsa-miR-5585-3p hsa-miR-200c-5p hsa-miR-4517 hsa-miR-1255b-2-3p hsa-miR-6889-3p hsa-miR-4287 hsa-miR-3145-5p
hsa-miR-214-5p hsa-miR-2115-5p hsa-miR-125a-5p hsa-miR-656-3p hsa-miR-3159 hsa-miR-7851-3p hsa-miR-3924 hsa-miR-4433b-3p hsa-miR-186-5p hsa-miR-211-3p hsa-miR-3934-5p hsa-miR-6808-3p hsa-miR-4747-3p hsa-miR-4534 hsa-miR-548am-3p hsa-miR-376b-3p hsa-miR-3646 hsa-miR-4732-5p hsa-miR-657 hsa-miR-548an hsa-miR-4510 hsa-miR-6876-5p hsa-miR-6830-5p hsa-miR-493-5p hsa-miR-34a-5p
hsa-miR-4477a hsa-miR-548c-3p hsa-miR-6837-3p hsa-miR-4793-3p hsa-miR-19a-5p hsa-miR-6744-3p hsa-miR-4327 hsa-miR-6852-5p hsa-miR-6797-5p hsa-miR-1238-5p hsa-miR-6859-5p hsa-miR-6131 hsa-miR-3605-5p hsa-miR-583 hsa-miR-365a-3p hsa-miR-454-5p hsa-miR-3942-3p hsa-miR-127-5p hsa-miR-6820-3p hsa-miR-6726-5p hsa-miR-652-3p hsa-miR-4768-5p hsa-miR-92b-5p hsa-miR-4436b-3p hsa-miR-1247-3p
hsa-miR-3163 hsa-miR-6842-3p hsa-miR-2114-5p hsa-miR-5590-3p hsa-miR-454-3p hsa-miR-151a-3p hsa-miR-7150 hsa-miR-6778-3p hsa-miR-1229-5p hsa-miR-2116-5p hsa-miR-4512 hsa-miR-6763-3p hsa-miR-664a-5p hsa-miR-5582-3p hsa-miR-302b-3p hsa-miR-6749-3p hsa-miR-6764-5p hsa-miR-4686 hsa-miR-27a-5p hsa-miR-297 hsa-miR-338-3p hsa-miR-4530 hsa-miR-4524a-3p hsa-miR-181a-5p hsa-miR-6721-5p
hsa-miR-3617-3p hsa-miR-1262 hsa-miR-15a-5p hsa-miR-378b hsa-miR-6792-5p hsa-miR-517-5p hsa-miR-130a-3p hsa-miR-520f-5p hsa-miR-4726-3p hsa-miR-4722-5p hsa-miR-3119 hsa-miR-7847-3p hsa-miR-4719 hsa-miR-6824-3p hsa-miR-580-3p hsa-miR-5690 hsa-miR-331-5p hsa-miR-641 hsa-miR-4311 hsa-miR-491-5p hsa-miR-188-3p hsa-miR-7110-3p hsa-miR-4421 hsa-miR-5000-3p hsa-miR-6841-3p
hsa-miR-25-5p hsa-miR-4774-5p hsa-miR-8077 hsa-miR-543 hsa-miR-498-5p hsa-miR-149-5p hsa-miR-4277 hsa-miR-4455 hsa-miR-5197-3p hsa-miR-511-3p hsa-miR-3162-5p hsa-miR-6758-3p hsa-miR-548a-5p hsa-miR-4662a-5p hsa-miR-3140-3p hsa-miR-6085 hsa-miR-1207-3p hsa-miR-6857-5p hsa-miR-148b-3p hsa-miR-7161-5p hsa-miR-23a-5p hsa-miR-300 hsa-miR-5088-5p hsa-miR-4458 hsa-miR-19a-3p
hsa-miR-6839-5p hsa-miR-106a-3p hsa-miR-4420 hsa-miR-6833-3p hsa-miR-3140-5p hsa-miR-7844-5p hsa-miR-382-5p hsa-miR-3144-5p hsa-miR-487a-3p hsa-miR-609 hsa-miR-5691 hsa-miR-4650-3p hsa-miR-4714-3p hsa-miR-4748 hsa-miR-548at-5p hsa-miR-3927-5p hsa-miR-185-3p hsa-miR-3680-3p hsa-miR-30c-5p hsa-miR-6736-5p hsa-miR-8064 hsa-miR-3659 hsa-miR-6838-3p hsa-miR-195-3p hsa-miR-6836-5p
hsa-miR-6821-5p hsa-miR-29a-3p hsa-miR-24-2-5p hsa-miR-4539 hsa-miR-34c-5p hsa-miR-5704 hsa-miR-3185 hsa-miR-425-5p hsa-miR-4762-5p hsa-miR-4739 hsa-let-7a-5p hsa-miR-149-3p hsa-miR-525-3p hsa-miR-4651 hsa-miR-6773-3p hsa-miR-6508-3p hsa-miR-4452 hsa-miR-548j-5p hsa-miR-663a hsa-miR-4726-5p hsa-miR-15a-3p hsa-miR-6513-5p hsa-miR-6089 hsa-miR-5010-5p hsa-miR-421
hsa-miR-6805-3p hsa-miR-450b-5p hsa-miR-8054 hsa-miR-8052 hsa-miR-508-5p hsa-miR-3161 hsa-miR-2861 hsa-miR-1236-3p hsa-miR-4269 hsa-miR-136-3p hsa-miR-4436b-5p hsa-miR-107 hsa-miR-559 hsa-miR-4325 hsa-miR-1268a hsa-miR-452-5p hsa-miR-4487 hsa-miR-562 hsa-miR-8070 hsa-miR-1911-3p hsa-miR-211-5p hsa-miR-6808-5p hsa-miR-4464 hsa-miR-6081 hsa-miR-645
hsa-miR-383-3p hsa-miR-27a-3p hsa-miR-4782-5p hsa-miR-6886-3p hsa-miR-30c-1-3p hsa-miR-5001-3p hsa-miR-3622b-3p hsa-miR-6779-5p hsa-miR-2682-5p hsa-miR-4276 hsa-miR-4764-5p hsa-miR-132-3p hsa-miR-5000-5p hsa-miR-520c-5p hsa-miR-4639-3p hsa-miR-105-5p hsa-miR-3165 hsa-miR-573 hsa-miR-5003-3p hsa-miR-6853-5p hsa-miR-548ba hsa-miR-5587-3p hsa-miR-6769a-3p hsa-miR-4684-5p hsa-miR-9-3p
hsa-miR-4288 hsa-miR-4482-3p hsa-miR-329-5p hsa-miR-3978 hsa-miR-155-3p hsa-miR-1185-2-3p hsa-miR-6786-3p hsa-miR-4668-3p hsa-miR-4476 hsa-miR-6815-5p hsa-miR-548am-5p hsa-miR-4533 hsa-miR-129-5p hsa-miR-6884-5p hsa-miR-320c hsa-miR-3157-3p hsa-miR-4757-5p hsa-miR-769-5p hsa-miR-3150a-3p hsa-miR-296-3p hsa-miR-5197-5p hsa-miR-1251-3p hsa-miR-4735-5p hsa-miR-4744 hsa-miR-34b-3p
hsa-miR-3160-5p hsa-miR-888-5p hsa-miR-3919 hsa-miR-4728-5p hsa-miR-6165 hsa-miR-1289 hsa-miR-363-3p hsa-miR-7158-3p hsa-miR-124-5p hsa-miR-4454 hsa-miR-302b-5p hsa-miR-19b-1-5p hsa-miR-642a-5p hsa-miR-6840-3p hsa-miR-5006-3p hsa-miR-99b-3p hsa-miR-6753-5p hsa-miR-6722-5p hsa-miR-4769-5p hsa-miR-6859-3p hsa-miR-514a-5p hsa-miR-151a-5p hsa-miR-1227-3p hsa-miR-627-5p hsa-miR-200c-3p
hsa-miR-22-3p hsa-miR-5698 hsa-miR-668-3p hsa-miR-365a-5p hsa-miR-5700 hsa-miR-8069 hsa-miR-223-3p hsa-miR-4660 hsa-let-7f-5p hsa-miR-1256 hsa-miR-6843-3p hsa-miR-152-3p hsa-miR-1298-5p hsa-miR-2276-3p hsa-miR-518c-5p hsa-miR-577 hsa-miR-3170 hsa-miR-4300 hsa-miR-8087 hsa-miR-3132 hsa-miR-6777-3p hsa-miR-7113-3p hsa-miR-4422 hsa-miR-7845-5p hsa-miR-6883-3p
hsa-miR-92a-3p hsa-miR-148a-5p hsa-miR-6734-5p hsa-miR-103a-3p hsa-miR-1972 hsa-miR-3121-5p hsa-miR-6503-5p hsa-miR-1193 hsa-miR-4725-3p hsa-miR-618 hsa-miR-4280 hsa-miR-7154-3p hsa-miR-3153 hsa-miR-665 hsa-miR-651-3p hsa-miR-1255b-5p hsa-miR-18b-3p hsa-miR-520e-3p hsa-miR-7856-5p hsa-miR-6891-3p hsa-let-7i-5p hsa-miR-466 hsa-miR-3123 hsa-miR-5588-3p hsa-miR-520a-3p
hsa-miR-4275 hsa-miR-6737-3p hsa-miR-1258 hsa-miR-1260a hsa-miR-5010-3p hsa-miR-4755-3p hsa-miR-29b-3p hsa-miR-3612 hsa-miR-4312 hsa-miR-4516 hsa-miR-5787 hsa-miR-4698 hsa-miR-1914-3p hsa-miR-4685-5p hsa-miR-378i hsa-miR-409-3p hsa-miR-6760-5p hsa-miR-2113 hsa-miR-3677-5p hsa-miR-7852-3p hsa-miR-887-3p hsa-miR-6764-3p hsa-miR-1264 hsa-miR-6780a-3p hsa-miR-4640-3p
hsa-miR-3120-5p hsa-miR-194-3p hsa-miR-361-5p hsa-miR-449b-3p hsa-miR-30c-2-3p hsa-miR-6733-3p hsa-miR-597-5p hsa-miR-4279 hsa-miR-1468-3p hsa-miR-4493 hsa-miR-4795-3p hsa-miR-4456 hsa-miR-548f-5p hsa-miR-4649-3p hsa-miR-129-1-3p hsa-miR-4723-3p hsa-miR-6873-3p hsa-miR-3120-3p hsa-miR-885-5p hsa-miR-155-5p hsa-miR-6837-5p hsa-miR-1911-5p hsa-miR-6849-3p hsa-miR-4502 hsa-miR-651-5p
hsa-miR-203a-3p hsa-miR-6882-3p hsa-miR-891a-3p hsa-miR-4709-5p hsa-miR-3976 hsa-miR-26b-5p hsa-miR-4632-5p hsa-miR-5195-5p hsa-miR-518c-3p hsa-miR-6732-3p hsa-miR-1270 hsa-miR-873-3p hsa-miR-607 hsa-miR-6500-3p hsa-miR-141-3p hsa-miR-545-3p hsa-miR-5692a hsa-miR-335-3p hsa-miR-6819-5p hsa-miR-3929 hsa-miR-153-3p hsa-miR-6857-3p hsa-miR-3927-3p hsa-miR-548z hsa-miR-6876-3p
hsa-miR-3619-3p hsa-miR-6730-5p hsa-miR-4640-5p hsa-miR-6821-3p hsa-miR-1228-3p hsa-miR-7849-3p hsa-miR-6755-5p hsa-miR-558 hsa-miR-7515 hsa-miR-151b hsa-miR-3682-5p hsa-miR-4776-5p hsa-miR-6133 hsa-miR-412-3p hsa-miR-6743-5p hsa-miR-510-3p hsa-miR-4680-5p hsa-miR-625-3p hsa-miR-548ay-5p hsa-miR-4305 hsa-miR-1180-3p hsa-miR-1249-5p hsa-miR-93-5p hsa-miR-497-3p hsa-miR-16-1-3p
hsa-miR-193a-3p hsa-miR-6735-3p hsa-miR-146a-5p hsa-miR-548ah-5p hsa-miR-200b-3p hsa-miR-1248 hsa-miR-513a-3p hsa-miR-626 hsa-miR-548al hsa-miR-34c-3p hsa-miR-5195-3p hsa-miR-4665-5p hsa-miR-4797-5p hsa-miR-495-3p hsa-miR-6780a-5p hsa-miR-196a-3p hsa-miR-378c hsa-miR-3190-3p hsa-miR-3144-3p hsa-miR-569 hsa-miR-8067 hsa-miR-6845-3p hsa-miR-128-3p hsa-miR-5582-5p hsa-miR-518e-5p
hsa-miR-30e-3p hsa-miR-133a-3p hsa-miR-548u hsa-miR-4297 hsa-miR-6770-3p hsa-miR-935 hsa-miR-4435 hsa-miR-198 hsa-miR-7973 hsa-miR-16-2-3p hsa-miR-6754-5p hsa-miR-6795-5p hsa-miR-6786-5p hsa-miR-6783-5p hsa-miR-4742-3p hsa-miR-140-5p hsa-miR-200a-3p hsa-miR-499b-3p hsa-miR-152-5p hsa-miR-1908-3p hsa-miR-33a-5p hsa-miR-548l hsa-miR-219b-3p hsa-miR-4667-3p hsa-miR-377-5p
hsa-miR-21-5p hsa-miR-551b-5p hsa-miR-29a-5p hsa-miR-6851-3p hsa-miR-3664-3p hsa-miR-3179 hsa-miR-7154-5p hsa-miR-6828-5p hsa-miR-520g-5p hsa-miR-4695-3p hsa-miR-374b-5p hsa-miR-6829-3p hsa-miR-615-3p hsa-miR-6815-3p hsa-miR-103a-2-5p hsa-miR-34b-5p hsa-miR-4643 hsa-miR-6071 hsa-miR-192-5p hsa-miR-4756-3p hsa-miR-3201 hsa-miR-5682 hsa-miR-5090 hsa-miR-6858-3p hsa-miR-6751-5p
hsa-miR-4429 hsa-miR-1915-5p hsa-miR-455-3p hsa-miR-1296-3p hsa-miR-191-3p hsa-miR-3667-5p hsa-miR-503-5p hsa-miR-331-3p hsa-miR-362-5p hsa-miR-183-5p hsa-miR-449c-5p hsa-miR-19b-3p hsa-miR-516b-5p hsa-miR-339-3p hsa-miR-6866-3p hsa-miR-548aj-3p hsa-miR-450b-3p hsa-miR-3714 hsa-miR-942-5p hsa-miR-7152-5p hsa-miR-3661 hsa-miR-6734-3p hsa-miR-4797-3p hsa-miR-6072 hsa-miR-4753-3p
hsa-miR-33a-3p hsa-miR-6893-5p hsa-miR-1273h-5p hsa-miR-376c-5p hsa-miR-1252-3p hsa-miR-371b-5p hsa-miR-130b-3p hsa-miR-450a-2-3p hsa-miR-6090 hsa-miR-561-3p hsa-miR-1296-5p hsa-miR-548b-3p hsa-miR-1909-3p hsa-miR-6771-5p hsa-miR-524-3p hsa-miR-1252-5p hsa-miR-4324 hsa-miR-6129 hsa-miR-6888-3p hsa-miR-548c-5p hsa-miR-6769b-5p hsa-miR-181b-2-3p hsa-miR-654-5p hsa-miR-448 hsa-miR-599
hsa-miR-3975 hsa-miR-3621 hsa-miR-224-3p hsa-miR-4309 hsa-miR-4687-3p hsa-miR-28-5p hsa-miR-1178-3p hsa-miR-6831-5p hsa-miR-2278 hsa-miR-6796-3p hsa-miR-22-5p hsa-miR-345-3p hsa-miR-4704-3p hsa-miR-1202 hsa-miR-5572 hsa-miR-4520-5p hsa-miR-4257 hsa-miR-4638-3p hsa-miR-101-5p hsa-miR-378g hsa-miR-647 hsa-miR-6784-3p hsa-miR-7-2-3p hsa-miR-4758-5p hsa-miR-487b-3p
hsa-miR-497-5p hsa-miR-1228-5p hsa-miR-6848-3p hsa-miR-629-5p hsa-miR-4447 hsa-miR-190b-5p hsa-miR-8082 hsa-miR-92a-1-5p hsa-miR-6742-5p hsa-miR-485-3p hsa-miR-7153-5p hsa-miR-4715-3p hsa-miR-484 hsa-miR-513a-5p hsa-miR-6881-3p hsa-miR-933 hsa-miR-494-3p hsa-miR-6752-5p hsa-miR-6507-3p hsa-miR-633 hsa-miR-4457 hsa-miR-371b-3p hsa-miR-3148 hsa-miR-5587-5p hsa-miR-4778-3p
hsa-miR-4428 hsa-miR-3065-3p hsa-miR-3173-3p hsa-miR-487b-5p hsa-miR-1283 hsa-miR-944 hsa-miR-196b-5p hsa-miR-1307-3p hsa-miR-6731-5p hsa-miR-181b-3p hsa-miR-568 hsa-miR-6508-5p hsa-miR-6747-5p hsa-miR-141-5p hsa-miR-4437 hsa-miR-181b-5p hsa-miR-4254 hsa-miR-21-3p hsa-miR-3177-3p hsa-miR-7111-3p hsa-miR-4652-5p hsa-miR-4729 hsa-miR-4791 hsa-miR-6074 hsa-miR-4773
hsa-miR-6736-3p hsa-miR-4438 hsa-miR-363-5p hsa-miR-522-3p hsa-miR-193b-5p hsa-miR-483-5p hsa-miR-4667-5p hsa-miR-574-5p hsa-miR-4260 hsa-miR-548aw hsa-miR-3913-5p hsa-miR-4525 hsa-miR-6086 hsa-miR-301b-3p hsa-miR-301a-3p hsa-miR-874-3p hsa-miR-4474-5p hsa-miR-3616-5p hsa-miR-8071 hsa-miR-5191 hsa-miR-16-5p hsa-miR-187-3p hsa-miR-4760-3p hsa-miR-7151-3p hsa-miR-3690
hsa-miR-5701 hsa-miR-205-3p hsa-miR-2116-3p hsa-miR-548o-3p hsa-miR-6862-3p hsa-miR-6073 hsa-miR-10a-5p hsa-miR-510-5p hsa-miR-596 hsa-miR-4781-3p hsa-miR-6762-3p hsa-miR-1321 hsa-miR-7702 hsa-miR-487a-5p hsa-miR-6507-5p hsa-miR-1827 hsa-miR-937-5p hsa-miR-3158-3p hsa-miR-153-5p hsa-miR-1233-5p hsa-miR-3614-5p hsa-miR-4784 hsa-miR-632 hsa-miR-373-3p hsa-miR-3649
hsa-miR-1269b hsa-miR-1297 hsa-miR-6878-3p hsa-miR-3678-5p hsa-miR-7109-5p hsa-miR-1225-5p hsa-miR-6076 hsa-miR-6715b-5p hsa-miR-513c-3p hsa-miR-7160-5p hsa-miR-28-3p hsa-miR-4691-3p hsa-miR-6891-5p hsa-miR-4674 hsa-miR-4635 hsa-miR-644a hsa-miR-3622a-3p hsa-miR-362-3p hsa-miR-338-5p hsa-miR-202-3p hsa-miR-6890-3p hsa-miR-17-5p hsa-miR-139-5p hsa-miR-613 hsa-miR-4736
hsa-miR-891a-5p hsa-miR-570-5p hsa-miR-195-5p hsa-miR-584-5p hsa-miR-19b-2-5p hsa-miR-4668-5p hsa-miR-182-5p hsa-miR-6754-3p hsa-miR-1185-1-3p hsa-miR-875-5p hsa-miR-1537-3p hsa-miR-488-5p hsa-miR-6819-3p hsa-miR-4528 hsa-miR-636 hsa-miR-4770 hsa-miR-505-3p hsa-miR-552-3p hsa-miR-548y hsa-miR-6835-3p hsa-miR-4789-5p hsa-miR-1253 hsa-miR-422a hsa-miR-6077 hsa-miR-526a-5p
hsa-miR-3622a-5p hsa-miR-6746-5p hsa-miR-1200 hsa-miR-4682 hsa-miR-5697 hsa-miR-548ae-3p hsa-miR-585-3p hsa-miR-324-3p hsa-miR-208b-3p hsa-miR-5696 hsa-miR-525-5p hsa-miR-4793-5p hsa-miR-760 hsa-let-7e-5p hsa-miR-214-3p hsa-miR-4711-5p hsa-miR-6790-3p hsa-miR-4323 hsa-miR-186-3p hsa-miR-4699-5p hsa-miR-4468 hsa-miR-520d-5p hsa-miR-3663-3p hsa-miR-1272 hsa-miR-4307
hsa-miR-3529-5p hsa-miR-98-5p hsa-miR-450a-1-3p hsa-miR-3124-3p hsa-miR-6882-5p hsa-miR-3688-3p hsa-miR-3130-5p hsa-miR-370-3p hsa-miR-4465 hsa-miR-4772-3p hsa-miR-6516-3p hsa-miR-4432 hsa-miR-6804-5p hsa-miR-520b-3p hsa-miR-6769a-5p hsa-miR-3940-5p hsa-miR-6750-3p hsa-miR-6727-3p hsa-miR-548ae-5p hsa-miR-135a-3p hsa-miR-643 hsa-miR-136-5p hsa-miR-548h-3p hsa-miR-6890-5p hsa-miR-514b-5p
hsa-miR-1257 hsa-miR-4804-3p hsa-miR-3662 hsa-miR-506-3p hsa-miR-7855-5p hsa-miR-550a-3p hsa-miR-122-5p hsa-miR-548n hsa-miR-4799-5p hsa-miR-6769b-3p hsa-miR-4273 hsa-miR-4738-3p hsa-miR-3907 hsa-miR-6499-3p hsa-miR-197-3p hsa-miR-6860 hsa-miR-6867-5p hsa-miR-365b-5p hsa-miR-8073 hsa-miR-605-3p hsa-miR-4741 hsa-miR-432-3p hsa-miR-5684 hsa-miR-1207-5p hsa-miR-125b-2-3p
hsa-miR-15b-5p hsa-miR-7843-5p hsa-miR-605-5p hsa-miR-592 hsa-miR-6083 hsa-miR-1976 hsa-miR-3663-5p hsa-miR-4685-3p hsa-miR-7109-3p hsa-miR-4670-5p hsa-miR-215-5p hsa-miR-451a hsa-miR-146b-5p hsa-miR-221-5p hsa-miR-4742-5p hsa-miR-135a-5p hsa-miR-522-5p hsa-miR-4796-3p hsa-miR-372-3p hsa-miR-5007-5p hsa-miR-3652 hsa-miR-595 hsa-miR-148a-3p hsa-miR-92a-2-5p hsa-miR-372-5p
hsa-miR-1269a hsa-miR-302e hsa-miR-4317 hsa-miR-5193 hsa-miR-3937 hsa-miR-4536-5p hsa-miR-1915-3p hsa-miR-3178 hsa-miR-17-3p hsa-miR-134-5p hsa-miR-6503-3p hsa-miR-7977 hsa-miR-3152-5p hsa-miR-548aj-5p hsa-miR-101-3p hsa-miR-193a-5p hsa-miR-6787-3p hsa-miR-6737-5p hsa-miR-7111-5p hsa-miR-378a-3p hsa-miR-339-5p hsa-miR-5683 hsa-miR-124-3p hsa-miR-378e hsa-miR-6735-5p
hsa-miR-3918 hsa-miR-524-5p hsa-miR-1225-3p hsa-miR-6756-5p hsa-miR-340-5p hsa-miR-6851-5p hsa-miR-3613-3p hsa-miR-4656 hsa-miR-4330 hsa-miR-493-3p hsa-miR-216a-5p hsa-miR-499a-3p hsa-miR-3174 hsa-miR-552-5p hsa-miR-4267 hsa-miR-1224-3p hsa-miR-1304-5p hsa-miR-1226-3p hsa-miR-520g-3p hsa-miR-631 hsa-miR-655-3p hsa-miR-138-2-3p hsa-miR-4699-3p hsa-miR-4708-5p hsa-miR-6778-5p
hsa-miR-520f-3p hsa-miR-192-3p hsa-miR-206 hsa-miR-4675 hsa-miR-4467 hsa-let-7c-5p hsa-miR-3667-3p hsa-miR-520c-3p hsa-miR-8056 hsa-miR-6789-5p hsa-miR-744-3p hsa-miR-708-5p hsa-miR-194-5p hsa-miR-6511a-3p hsa-miR-1305 hsa-miR-557 hsa-miR-4794 hsa-miR-3158-5p hsa-miR-4316 hsa-miR-92b-3p hsa-miR-6776-5p hsa-miR-6835-5p hsa-miR-20b-5p hsa-miR-2681-5p hsa-miR-4740-5p
hsa-let-7d-5p hsa-miR-4531 hsa-miR-7156-5p hsa-miR-5196-5p hsa-miR-342-5p hsa-miR-182-3p hsa-miR-6809-5p hsa-miR-3689d hsa-miR-6506-5p hsa-miR-3199 hsa-miR-6763-5p hsa-miR-7159-5p hsa-miR-4795-5p hsa-miR-936 hsa-miR-548i hsa-miR-1197 hsa-miR-6887-5p hsa-miR-6738-5p hsa-miR-4500 hsa-miR-491-3p hsa-miR-664a-3p hsa-miR-541-5p hsa-miR-8066 hsa-miR-3194-3p hsa-miR-548as-5p
hsa-miR-6511b-3p hsa-miR-1470 hsa-miR-6870-5p hsa-miR-4707-5p hsa-miR-3149 hsa-miR-6894-5p hsa-miR-222-3p hsa-miR-6807-5p hsa-miR-3614-3p hsa-miR-3613-5p hsa-miR-423-5p hsa-miR-548aa hsa-miR-5007-3p hsa-miR-187-5p hsa-miR-4753-5p hsa-miR-4790-3p hsa-miR-6838-5p hsa-miR-6854-3p hsa-miR-885-3p hsa-miR-33b-5p hsa-miR-346 hsa-miR-29c-3p hsa-miR-424-5p hsa-miR-4766-5p hsa-miR-548v
hsa-miR-1306-5p hsa-miR-532-3p hsa-miR-4314 hsa-miR-150-5p hsa-miR-6836-3p hsa-miR-572 hsa-miR-2117 hsa-miR-766-3p hsa-miR-3972 hsa-miR-4301 hsa-miR-3689a-3p hsa-miR-759 hsa-miR-6818-3p hsa-miR-3135b hsa-miR-589-3p hsa-miR-5002-5p hsa-miR-4460 hsa-miR-548m hsa-miR-513c-5p hsa-miR-96-5p hsa-miR-939-5p hsa-miR-612 hsa-miR-1287-3p hsa-miR-3164 hsa-miR-1245b-3p
hsa-miR-505-5p hsa-miR-3926 hsa-miR-4253 hsa-miR-6791-3p hsa-miR-4471 hsa-miR-3915 hsa-miR-4322 hsa-miR-3117-5p hsa-miR-1266-5p hsa-miR-3606-3p hsa-miR-367-5p hsa-miR-4733-3p hsa-miR-23a-3p hsa-miR-7159-3p hsa-miR-619-5p hsa-miR-4482-5p hsa-miR-6883-5p hsa-miR-6869-5p hsa-miR-10b-3p hsa-miR-509-3p hsa-miR-125b-1-3p hsa-miR-6510-3p hsa-miR-548aq-5p hsa-miR-6833-5p hsa-miR-548ag
hsa-miR-1267 hsa-miR-600 hsa-miR-2110 hsa-miR-6865-5p hsa-miR-527 hsa-miR-9-5p hsa-miR-5586-5p hsa-miR-5006-5p hsa-miR-433-3p hsa-miR-548t-3p hsa-miR-523-5p hsa-miR-302f hsa-miR-6514-3p hsa-miR-6864-3p hsa-miR-5591-3p hsa-miR-4308 hsa-miR-4664-5p hsa-miR-30e-5p hsa-miR-6846-3p hsa-miR-455-5p hsa-miR-217-5p hsa-miR-4745-5p hsa-miR-4518 hsa-miR-6501-5p hsa-miR-3689c
hsa-miR-1265 hsa-miR-1301-3p hsa-miR-2467-5p hsa-miR-145-5p hsa-miR-6888-5p hsa-miR-130b-5p hsa-miR-23c hsa-miR-5583-3p hsa-miR-3154 hsa-miR-8055 hsa-miR-3191-5p hsa-miR-4779 hsa-miR-3187-5p hsa-miR-4672 hsa-miR-3529-3p hsa-miR-6816-3p hsa-miR-375-3p hsa-miR-208a-3p hsa-miR-3160-3p hsa-miR-770-5p hsa-miR-4725-5p hsa-miR-3611 hsa-miR-150-3p hsa-miR-567 hsa-miR-548ap-3p
hsa-miR-99b-5p hsa-miR-365b-3p hsa-miR-767-5p hsa-miR-4268 hsa-miR-6768-3p hsa-miR-622 hsa-miR-4646-5p hsa-miR-548h-5p hsa-miR-520d-3p hsa-miR-30d-5p hsa-let-7b-5p hsa-miR-4767 hsa-miR-1-5p hsa-miR-6511a-5p hsa-miR-7106-5p hsa-miR-1251-5p hsa-miR-892b hsa-miR-197-5p hsa-miR-154-5p hsa-miR-6516-5p hsa-miR-1246 hsa-miR-661 hsa-miR-597-3p hsa-miR-4434 hsa-miR-3150b-3p
hsa-miR-504-5p hsa-miR-224-5p hsa-miR-379-5p hsa-miR-6803-5p hsa-miR-548j-3p hsa-miR-6870-3p hsa-miR-512-3p hsa-miR-181c-5p hsa-miR-1199-3p hsa-miR-4687-5p hsa-miR-3689b-3p hsa-let-7f-2-3p hsa-miR-548ai hsa-miR-34a-3p hsa-miR-3136-3p hsa-miR-15b-3p hsa-miR-190a-3p hsa-miR-381-3p hsa-miR-126-5p hsa-miR-3672 hsa-miR-7853-5p hsa-miR-324-5p hsa-miR-8085 hsa-miR-30b-5p hsa-miR-6892-3p
hsa-miR-548ab hsa-miR-411-3p hsa-miR-3184-3p hsa-miR-25-3p hsa-miR-154-3p hsa-miR-1205 hsa-miR-302c-5p hsa-miR-320e hsa-miR-642a-3p hsa-miR-4716-5p hsa-miR-4776-3p hsa-miR-6892-5p hsa-miR-593-3p hsa-miR-591 hsa-miR-3941 hsa-miR-6867-3p hsa-miR-4523 hsa-miR-548ad-5p hsa-miR-616-5p hsa-miR-4786-5p hsa-miR-298 hsa-miR-29b-2-5p hsa-miR-924 hsa-miR-6748-5p hsa-miR-1-3p
hsa-miR-4514 hsa-miR-4670-3p hsa-miR-4653-3p hsa-miR-5088-3p hsa-miR-6810-5p hsa-miR-520a-5p hsa-miR-6887-3p hsa-miR-8089 hsa-miR-1234-3p hsa-miR-3658 hsa-miR-302d-5p hsa-miR-6718-5p hsa-miR-4445-3p hsa-miR-548aq-3p hsa-miR-4717-5p hsa-miR-6795-3p hsa-miR-7703 hsa-miR-449c-3p hsa-miR-519a-3p hsa-miR-887-5p hsa-miR-3134 hsa-miR-135b-5p hsa-miR-3191-3p hsa-miR-23b-3p hsa-miR-378f
hsa-miR-4700-3p hsa-miR-4720-3p hsa-miR-320a-3p hsa-miR-5586-3p hsa-miR-6739-3p hsa-miR-4270 hsa-miR-761 hsa-miR-30a-5p hsa-miR-8063
